Gene set: PMC4496176-oncotarget-06-8687-s002.xls-breast down-regulated-Unnamed 139
Species: Homo sapiens
Database: Enrichr library Rummagene signatures
Study: PMC4496176
Set type: gene sets mined from supplementary tables of open-access papers
Resource: https://rummagene.com/

Labelled down (36):
- ARAF (A-Raf proto-oncogene, serine/threonine kinase)
- BRAF (B-Raf proto-oncogene, serine/threonine kinase)
- CCND1 (cyclin D1)
- CDH1 (cadherin 1)
- CDK4 (cyclin dependent kinase 4)
- CDKN1A (cyclin dependent kinase inhibitor 1A)
- CDKN2A (cyclin dependent kinase inhibitor 2A)
- DAPK1 (death associated protein kinase 1)
- DAPK2 (death associated protein kinase 2)
- DAPK3 (death associated protein kinase 3)
- E2F1 (E2F transcription factor 1)
- E2F2 (E2F transcription factor 2)
- E2F3 (E2F transcription factor 3)
- EGF (epidermal growth factor)
- ERBB2 (erb-b2 receptor tyrosine kinase 2)
- FGFR3 (fibroblast growth factor receptor 3)
- HRAS (HRas proto-oncogene, GTPase)
- KRAS (KRas proto-oncogene, GTPase)
- MAP2K1 (mitogen-activated protein kinase kinase 1)
- MAP2K2 (mitogen-activated protein kinase kinase 2)
- MAPK1 (mitogen-activated protein kinase 1)
- MAPK3 (mitogen-activated protein kinase 3)
- MDM2 (MDM2 proto-oncogene)
- MMP1 (matrix metallopeptidase 1)
- MMP9 (matrix metallopeptidase 9)
- NRAS (NRAS proto-oncogene, GTPase)
- PGF (placental growth factor)
- RAF1 (Raf-1 proto-oncogene, serine/threonine kinase)
- RASSF1 (Ras association domain family member 1)
- RB1 (RB transcriptional corepressor 1)
- RPS6KA5 (ribosomal protein S6 kinase A5)
- TP53 (tumor protein p53)
- TYMP (thymidine phosphorylase)
- VEGFA (vascular endothelial growth factor A)
- VEGFB (vascular endothelial growth factor B)
- VEGFC (vascular endothelial growth factor C)
